Set: cofactor biosynthetic process (GO:0051188)
Species: Caenorhabditis elegans
Database: WormEnrichr library GO Biological Process 2018
Set type: genes annotated to a Gene Ontology biological process

Genes (13):
Y39B6A.3, Y54G11A.9, ciao-2B, nmrk-1, dnj-15, moc-1, lin-46, nubp-1, oxy-4, lpd-8, ciao-1, frh-1, T20B12.7
